centriolar satellite
Rattus norvegicus, Gene Ontology annotations

A small (70-100 nm) cytoplasmic granule that contains a number of centrosomal proteins; centriolar satellites traffic toward microtubule minus ends and are enriched near the centrosome.

Identifier: GO:0034451
Parent terms: is a cellular anatomical structure; part of centrosome
Aspect: cellular component
Evidence codes: IBA biological aspect of ancestor; IDA direct assay; IEA electronic annotation; ISO sequence orthology; ISS sequence or structural similarity

Genes annotated directly (10):
- Bbs2 (Bardet-Biedl syndrome 2): located in, IEA
- Ccdc18 (coiled-coil domain containing 18): is active in, IBA | located in, ISO
- Ccdc61 (coiled-coil domain containing 61): located in, ISS; IEA; ISO
- Cep63 (centrosomal protein 63): located in, IEA
- Cstpp1 (centriolar satellite-associated tubulin polyglutamylase complex regulator 1): is active in, ISO | located in, IEA; ISO
- Pard6a (par-6 family cell polarity regulator alpha): located in, ISS; IEA; ISO
- Pcm1 (pericentriolar material 1): is active in, ISO | located in, IEA; ISO
- Ssx2ip (SSX family member 2 interacting protein): is active in, IBA | located in, ISS; IEA; ISO
- Tpgs2 (tubulin polyglutamylase complex subunit 2): located in, IEA
- Zmynd10 (zinc finger, MYND-type containing 10): is active in, IBA | located in, IDA PMID:23891469; IEA

Genes annotated directly: located in, ISO (30):
Spag9, Nr0b1, Tmem63a, Plk1, Cfap53, Ptpn20, Ccdc57, Ofd1, Cenpu, Exoc7, Cep290, Spag5, Tubg2, Rassf7, Fnip2, Pax2, Katna1, Tacc3, Ccdc66, Micall1, Sdccag8, Prkcq, Pcnt, Patj, Tln1,
Nek6, Dzip1, Krt18, Bbs9, Cyld

Genes annotated directly: is active in, IBA | located in, IEA; ISO (8):
4933427D14Rikl Ccdc13 Ccdc14 Cep131 Cep72 Knstrn Saxo6 Wdr62

Genes annotated directly: located in, IEA; ISO (28):
Mcrs1, Rab11a, Cep20, Bbs4, Kirrel2, Nek1, Bbs1, Flot1, Lrrc49, Odf2l, Aldob, Fam184a, Ccdc112, Map3k11, Mib1, Tbc1d31, Pik3r5, Tex9, Pja2, C2cd3, Bbs5, Ift74, Cfap263, Trat1, Pibf1,
Hook3, Cep68, Trappc14
